Organism: Rattus norvegicus
Source: miEAA, GO Annotations indirect mature

microRNAs (27):
rno-let-7a-5p, rno-let-7d-5p, rno-let-7e-5p, rno-let-7i-5p, rno-miR-1-3p, rno-miR-10b-5p, rno-miR-133a-5p, rno-miR-138-5p, rno-miR-141-3p, rno-miR-146a-5p, rno-miR-151-5p, rno-miR-181a-5p, rno-miR-181c-5p, rno-miR-199a-5p, rno-miR-200a-3p, rno-miR-203a-3p, rno-miR-21-5p, rno-miR-218a-5p, rno-miR-27a-3p, rno-miR-29a-3p, rno-miR-29b-1-5p, rno-miR-351-3p, rno-miR-494-3p, rno-miR-672-5p, rno-miR-7a-5p,
rno-miR-7b, rno-miR-9a-5p

microRNA set: positive regulation of I-kappaB kinase/NF-kappaB signaling (GO:0043123)
